# ADNP2 human tf ARCHS4 coexpression

Organism: Homo sapiens
Source: Enrichr library ARCHS4 TFs Coexp
Set type: genes whose expression correlates most with the named gene across public RNA-seq samples
Resource: http://amp.pharm.mssm.edu/archs4

Genes (299):
AASS, ABCE1, ADAMTS19, ADGRL2, AEN, AHCTF1, AHCY, AKIRIN1, AMD1, ANAPC1, ANKRD26P4, ANOS1, APELA, ARHGAP11A, ARHGAP19, ARID3B, ARL5B, ASNS, BCLAF1, BMS1, BRCA2, BRIX1, BUB1, BUB1B, C13orf42,
CAD, CBX2, CCNA2, CCNB1, CCNE1, CCNF, CCT2, CCT3, CCT4, CCT6A, CCT8, CDC20, CDC25A, CDC6, CDCA2, CDCA5, CDCA7L, CDYL, CEBPZ, CECR2, CENPN, CENPU, CHAF1A, CHD1, CHD1L,
CHD4, CHD8, CHEK1, CHML, CKAP5, CLSPN, CNMD, CNOT1, CRIPTO, CSE1L, CTPS1, CYP2S1, DDX18, DDX21, DEK, DEPDC1B, DESI2, DHFR, DHX15, DHX9, DLGAP5, DNMT3B, DPPA4, DTL, EEF1A1,
EIF1AX, EIF3A, EIF3E, ELOA, EPHA1, ERCC8, ESPL1, ETF1, EXO1, FANCI, FBXO5, FER, FZD7, G3BP1, GCN1, GINS1, GTF3C4, GTPBP4, HASPIN, HAUS6, HCFC1, HEATR1, HELLS, HHLA1, HJURP,
HMGB3, HMMR, HNRNPA1, HNRNPA3, HNRNPAB, HNRNPC, HNRNPD, HNRNPF, HNRNPL, HNRNPU, HSP90AB1, HSPD1, IARS1, ICE1, IGF2BP1, IGF2BP3, ILF3, IPO5, IPO7, JADE1, JADE3, JARID2, JPT2, KDM1A, KHDRBS1,
KIF11, KIF14, KIF20B, KIF23, KIF2C, KIF4A, KLHL15, KNOP1, KNTC1, KPNB1, L1TD1, LAPTM4B, LARP1, LARP4, LARS2, LDHB, LIN28A, LMNB1, LMNB2, LRPPRC, MAD2L1, MAK16, MAPK6, MASTL, MCM10,
MCM2, MCM3, MCM4, MCM6, MCM7, MCMBP, MEX3C, MIB1, MKI67, MSH2, MSH6, MTA3, MTHFD2, MTND5P14, MTOR, MYBL2, MYH10, NAA50, NASP, NCAPD2, NCAPG, NCAPG2, NCAPH, NEMP1, NOLC1,
NONO, NPM1, NPM3, NSD1, NSD2, NT5DC2, NUCKS1, NUDT21, NUFIP2, NUP153, NUP205, NUP58, NUS1, ODC1, ORC1, PAICS, PARP1, PAWR, PCNA, PDCD11, PHC1, PHGDH, PMAIP1, PODXL, POLR3G,
POU5F1, PPAT, PPP1CC, PPP4R2, PRKDC, PRPF8, PRR14L, PSIP1, PTBP1, QSER1, RAD51AP1, RAD54L, RAN, RBBP8, RBM12, RBPMS2, RCC1, RCC2, RCOR2, RFC3, RFFL, RFWD3, RIF1, RP11-58C22.1, RPL30P13,
RPL39L, RPSA, RRAS2, RRM2, RRP1B, RTRAF, SAE1, SALL2, SALL4, SEMA6A, SEPHS1, SERBP1, SF3B3, SFPQ, SINHCAF, SKA3, SLC16A1, SLC2A3P4, SLC7A3, SMARCA5, SMARCC1, SMPD4, SON, SPAG5, SPINDOC,
SRSF1, SSB, SSRP1, STK26, STK35, SUPT16H, SYNCRIP, TAF4B, TARS1, TCOF1, TEAD2, TENT5B, TERF1, TGIF2, TICRR, TIMELESS, TMEM97, TMPO, TNPO1, TNPO3, TPX2, TRIM24, TRIM28, TRIM71, TSR1,
TTF2, TXLNG, U2SURP, UBA2, UBR5, UNG, URB2, USP1, USP44, USP7, VASH2, VRTN, WDHD1, WDR43, XPO1, XPO5, XRCC5, YRDC, ZFP42, ZIC5, ZNF322, ZNF410, ZNF695, ZSCAN10
